# Superior vestibular nucleus

Organism: Mus musculus
Source: Enrichr library Allen Brain Atlas
Set type: genes expressed above or below the brain average in a brain structure
Resource: http://www.brain-map.org/

Up-regulated or higher (301):
Rhbdd3, Parp2, Slc5a2, Slc6a2, Smad6, Slc24a5, Prkaa1, Lipa, LOC101928991, Smad9, Stk24, Tmem126b, Abca1, Esrrg, Zfp689, Dcaf15, C8ORF82, Timm10, Clpb, Bcas1, Sco1, Nog, Sele, Lypd4, Spata21,
Spr, Clic3, Apln, Pth, Ovgp1, Pcbd1, Cast, Saxo6, Klk10, Ttk, Zcrb1, Sftpc, Rnf19a, Ezr, Rel, Larp4, Dio1, Slc37a4, Fgd1, Metap1, Elmod2, Pard6a, Btnl9, Ano10, Tmem86b,
Chpf, Hadhb, Gpr183, C9ORF116, Cacybp, Stard9, Crygn, Rbak, Cdv3, Mbnl1, Ube2l6, Has1, Tspan12, Rpa2, Timm8a1, Ovch2, ADH1C, N4bp2, Mogs, Fitm2, C9orf72, Zdhhc3, Nap1l4, C3ORF17, Ubtd1,
Sync, Igsf5, Fbxw10, Hccs, Gemin7, Hars1, Stbd1, Zdhhc1, Cpne3, Pygl, Tnks, Ak8, Pcdh9, Gnpnat1, Fyttd1, Wdr59, Ube2u, Echs1, Ftmt, Fbxo5, Smc1a, Rnf128, Kcnj1, Pcyox1l, Ddx51,
Rassf6, Maoa, Mif, Plekha8, Alg14, Mrpl22, Slc28a1, ZNF444, Ccr4, Sostdc1, Qtrt2, Hmgxb4, Zbbx, C16ORF54, Senp5, Cables2, Bche, Fut9, Itga2, Calcb, Mrpl34, Zup1, Idi1, Wtap, Slc38a5,
Agtr2, Myo6, Ubr1, Zfp511, Egflam, Vamp3, Atp11a, Sumo3, Lyz1, Emx2, Scgb3a1, P2ry2, Cc2d1b, Ghrl, Pjvk, Six6, Ing3, Ube2v2, Trim14, Mipol1, Rac3, Nod1, Il13ra2, Hspbap1, Ggps1,
Nalcn, Nhlrc1, Elovl5, Gip, Wwox, Igsf10, Ttc9c, Kifc3, Pde12, Polg2, Mrm3, MAGEA11, Sec31a, Ints2, Neurog3, Inhba, Fam111a, Lpcat2, Gtf2b, Ap4e1, Ppp3r2, Asb17, Fbxo40, Cmc1, Esrp2,
Rlim, Ccr3, Eef1akmt2, Dach2, Klk14, Edn1, ZNF449, Trex2, Kcnrg, Rhbdd1, Itgb1bp2, Akap14, Parvb, Ccna2, Cdx4, Itga9, Muc5b, Syt3, Zcchc2, Mafk, Plau, Itpr2, Sesn2, Ostf1, Zfp30,
Zfp367, Ptpn21, Katnip, Zik1, Eci2, Apol8, Ccdc14, Rpain, Trim72, Casp14, Caprin2, Myct1, Rpgrip1l, Pard3b, Itgax, Fez2, Ptk6, Adamts3, Unc5cl, Nipbl, Vgll1, Cxxc4, Dbh, Ctsw, Spp1,
Ccdc126, Wdfy2, Wdr81, Cfl2, Esrrb, Ngfr, Vgll2, Cbfb, Gmppb, Ganc, Mrpl10, Rxfp2, Upp2, C1ORF158, Pdcd2, S1pr3, Gne, Sgpp2, Tm2d1, Smc6, Pom121l2, Gsdmd, Scrt2, Dis3l, Tchp,
Pcyt1a, Wdr44, Lgals1, Shcbp1, Ccdc38, ZNF454, Scrib, Foxf1, Ppl, Scamp1, Fmo3, Rragb, Ppig, Pcolce2, Coq10a, S100a1, C7ORF55, Sem1, Kctd8, Lrrc3c, Ap1m2, Nlrc3, Golim4, KIAA0430, Gimap1-gimap5,
Lgals2, Coxfa4l2, S100a13, Trim36, Cfap70, Aktip, Ccdc42, Myom2, Ssbp1, Odf1, Sat1, Ocel1, Ninj1, Ttc23l, Fchsd2, Slc29a2, Dap, Pdcl3, Fgf16, Lrrc26, Hibch, Taf6l, Zmat1, Orc3, C5ORF63,
Cklf

Down-regulated or lower (300):
Actl7b, Acvr2b, Adam10, Adam20, Adamts13, Adcy6, Adgrd1, Adgrf1, Alg3, Alg9, Alppl2, Amacr, Amz1, Ano2, Anxa13, Ap4m1, Arf3, Arhgap30, Arr3, Asb2, Ascl2, Aspn, Atg9b, Avpr1a, Bnip2,
Boll, Bpifb4, Brdt, Bspry, Btg3, C11ORF94, C17ORF104, C1d, C1QTNF9B, C3ar1, C9ORF40, Calhm5, Casp7, Casp8ap2, Cav1, Cav3, Ccn4, Ccn5, Ccnb2, Ccnd1, Cd19, Cd300e, Cd80, Cd86, Cdca7,
Cdh11, Cimap1a, Cldn19, Cldn6, Cldn7, Cnot10, Cnot6l, Col22a1, Col25a1, COMMD3-BMI1, Cpne5, Crabp1, Crabp2, Cradd, Crebzf, Crip1, Crisp2, Cst11, Cwc15, Cwf19l1, Cwh43, Cxcl13, Cyb5r4, CYP21A2, Cyyr1,
Dclre1b, Dctpp1, Ddx5, Dera, Dhfr, Dmbt1, Dnase2a, Dpagt1, Dpep2, Dpt, Eddm3b, Efhd1, Eif4enif1, Emp3, Enox1, Enpp3, Eps8l2, Eps8l3, Epsti1, Ercc8, Erp27, Fah, Farp2, Fblim1, Fbxl19,
Fcgr2b, Fgf4, Fjx1, Fmo1, Fos, Foxd1, Fzd2, Gabrb1, Gap43, Gask1b, Gfpt2, Gjb2, Gnat2, Gng12, Gngt1, Gp6, Gprasp3, Gsto2, Gtf3c5, Hacd4, Haus4, Hmgcs2, Hpx, Ifi35, Ifnar1,
Igfbpl1, Igsf8, Il13ra1, Il17b, Il34, Il4, Itga11, Izumo1r, Kcna5, Kcnb1, Kdm4b, Krt7, Krt84, Krtcap3, Lama4, Lancl2, Lcn10, Lcn9, Lhfpl2, Lhx9, Lif, Lipc, Lmo1, Lpar5, Lrrc40,
Lrrc45, Lsm6, Lypd6, Malt1, Maml3, Mansc1, Marveld1, Mbl2, Mcm3, Med7, Mkrn1, Mgat1, Mogat2, Mpzl2, Mpzl3, Mrpl14, Mtch1, Mthfr, Mtif2, Mybpc2, Myod1, Myoz1, Nck2, Nectin2, Nemp1,
Neurl2, Nlrp2, Npff, Npy, Npy1r, Nt5e, Ntsr2, Nxph2, Olah, Or13j1, Or2t1, OR2T8, Otud6a, P2ry10, Pard6g, Parp9, Pcdh1, Peli1, Ggt1, Pgm2, Pkn2, Pkp4, Plac1, Plek2, Plekhf1,
Plscr1, Pnrc2, Poglut2, Pou4f3, Ppef2, Prkar2b, Prkca, Proc, Prox1, Prr14, Prr9, Psmb8, Pth2r, Ptprt, Rad51ap1, Ramp1, Ramp2, Rassf1, Rbbp8, Rbm44, Rbm4b, Rcc1l, Rcn3, Reg3g, Rfc4,
Rfesd, Rfx3, Ripk4, Rlbp1, Rnase13, Rnf2, Rtn4rl1, Rxfp3, SAA2-SAA4, Scgb3a2, Scn7a, Sec63, Sema4d, Serpinb11, Sfxn2, Sh3rf3, Sh3yl1, Shmt1, Slc25a35, Slc44a3, Slc47a1, Slc66a1, Slc6a19, Slc7a7, SLCO6A1,
Sltm, Smtn, Snrnp70, Srpx2, Srsf11, Sspn, Stag3, Surf6, Susd5, Taar6, Tbc1d16, Tcea1, Terb1, Tfap2d, Tfap2e, Tgfb1i1, Tlr9, TMEM110-MUSTN1, Tmem119, Tmem144, Tmem79, Tnfsf13, Top2b, Trib3, Trpm1,
Trpv1, Tspan10, Twf2, Ulbp1, Unc93a, Unk, Uqcrq, Vip, Vps11, Washc1, Wbp2nl, Wipf1, Xrcc2, Xrcc4, Zbtb8a, Zbtb8b, Zc3h10, Zcchc9, Zdhhc12, Zfp488, Zfp667, Zfp786, Zfpl1, ZNF267, Zscan20
